positive regulation of T cell costimulation
Rattus norvegicus, Gene Ontology annotations

Any process that activates or increases the frequency, rate or extent of T cell costimulation.

Identifier: GO:2000525
Synonyms: positive regulation of T cell co-stimulation; positive regulation of T lymphocyte costimulation; positive regulation of T-cell co-stimulation; positive regulation of T-cell costimulation; positive regulation of T-lymphocyte costimulation
Parent terms: is a positive regulation of T cell activation; is a regulation of T cell costimulation
Regulates: positively regulates T cell costimulation
Child terms with annotated genes: positive regulation of CD4-positive, alpha-beta T cell costimulation (1)
Aspect: biological process
Evidence codes: IEA electronic annotation; ISO sequence orthology

Genes annotated directly (4):
- Ephb4 (EPH receptor B4): acts upstream of or within, ISO
- Ephb6 (Eph receptor B6): acts upstream of or within, ISO
- Tnfsf4 (TNF superfamily member 4): involved in, IEA; ISO
- Ccr7 (C-C motif chemokine receptor 7): involved in, IEA; ISO
